# dimethylglycine dehydrogenase deficiency

Organism: Rattus norvegicus
Source: Alliance of Genome Resources disease annotations
Evidence codes: IEA electronic annotation

An amino acid metabolic disorder that is characterized by a fish-like odor, chronic fatigue, and increased level of the muscle form of creatine kinase in serum and that has material basis in homozygous mutation in the DMGDH gene on chromosome 5q14.

Associated genes (1):
- Dmgdh (dimethylglycine dehydrogenase): implicated via orthology, IEA based on DMGDH (Hsa), Y37E3.17 (Cel)

Identifier: DOID:0081446
Synonyms: DMG dehydrogenase deficiency; DMGDHD; DMGDH Deficiency; DMGDH-RELATED CONDITION
Parent terms: is a autosomal recessive disease; is a amino acid metabolic disorder
